# imidazolonepropionase activity

Organism: Mus musculus
Source: Gene Ontology annotations
Aspect: molecular function
Evidence codes: IBA biological aspect of ancestor; IEA electronic annotation

Catalysis of the reaction: (S)-3-(4-oxo-4,5-dihydro-1H-imidazol-5-yl)propanoic acid + H2O = N-formimidoyl-L-glutamate + H+.

Genes annotated directly (1):
- Amdhd1 (amidohydrolase domain containing 1): enables, IEA; IBA

Identifier: GO:0050480
Parent terms: is a hydrolase activity, acting on carbon-nitrogen (but not peptide) bonds, in cyclic amides
